Gene list: endodeoxyribonuclease activity (GO:0004520)
Species: Caenorhabditis elegans
Database: WormEnrichr library GO Molecular Function AutoRIF Predicted zscore
Set type: genes predicted for the term from their co-expression with genes already linked to it

Genes (200):
act-2, air-1, aly-2, ari-1.4, asfl-1, atx-3, B0025.4, bath-15, bath-2, bath-41, bath-42, blos-9, bub-3, bud-31, C08F8.3, C08H9.16, C13G5.2, C16C8.12, C17E7.9, C41D11.9, C43E11.12, C47E8.4, C48B4.7, C49F5.3, C49F5.6,
C50B6.3, C50E3.12, C50E3.5, cdk-1, cdl-1, ced-2, ced-9, chk-1, cmt-1, cpsf-4, cyb-2.1, cyb-2.2, cyn-10, D1007.8, D1054.3, D2030.8, dnj-23, dsb-2, dscc-1, dut-1, DY3.8, eco-1, eelo-1, efl-1, ekl-5,
era-1, ess-2, exos-3, F07H5.10, F10E9.3, F14D7.2, F14H3.4, F14H3.5, F14H3.6, F18A1.7, F23D12.2, F26A1.1, F26G5.1, F27D4.8, F31B9.3, F39B2.5, F40G12.11, F41G3.6, F42A9.8, F44B9.8, F48A11.4, F52B5.2, F54D10.7, F55H2.7, F56C9.6,
F56F11.4, fbxa-170, fbxa-206, fbxc-47, fem-2, fem-3, fsn-1, gfl-1, gld-3, gln-6, gpd-1, gras-1, gtf-2H3, H31G24.3, haps-1, hop-1, icp-1, inx-22, K03B4.2, K07A1.17, K09E3.7, kbp-2, lelo-1, let-49, lin-54,
mals-1, mbtr-1, mcm-10, mcm-3, mcm-4, mcm-7, mdt-20, mdt-28, mdt-8, meg-1, meg-2, mei-1, mes-4, mex-6, mig-5, mis-12, mre-11, mrg-1, nasp-2, nemp-1, npp-18, orc-1, orc-4, pcn-1, phf-30,
pid-3, pie-1, pig-1, pigv-1, plk-1, pmlr-1, pos-1, prp-18, psf-1, psf-3, puf-7, R04D3.3, R05G9.3, R05H5.3, rad-51, rae-1, ran-1, rbbp-5, rcor-1, rde-4, rfc-3, rif-1.1, rnh-2, rpa-2, rpb-3,
sgo-1, sip-1, ska-1, skr-17, skr-2, slx-1, snpc-1.2, spn-4, spr-2, ssup-72, suds-3, sun-1, sut-6, swah-1, swsn-2.2, T04A8.8, T05F1.4, T12G3.6, T19H12.2, T24D1.2, T28D9.4, tbp-1, tcab-1, tdpt-1, tim-1,
tost-1, tsp-12, tyms-1, ung-1, usip-1, usp-14, vrk-1, W02D7.5, W03C9.2, W06B4.1, W06D11.1, wdr-4, wdr-5.3, wee-1.3, Y106G6H.6, Y37E11AL.3, Y43E12A.3, Y52E8A.2, Y54G2A.12, Y59A8B.12, Y62F5A.12, Y95D11A.3, zen-4, zif-1, ZK688.9
